# P04378 Beta2 adrenergic receptor signaling pathway

Organism: Mus musculus
Source: miEAA, miRWalk Pathways mature

microRNAs (22):
- mmu-miR-324-3p
- mmu-miR-297a-5p
- mmu-miR-7b-5p
- mmu-miR-19b-3p
- mmu-miR-149-5p
- mmu-miR-301b-3p
- mmu-miR-340-5p
- mmu-miR-26a-5p
- mmu-miR-425-5p
- mmu-miR-124-3p
- mmu-miR-190a-5p
- mmu-miR-541-5p
- mmu-miR-24-3p
- mmu-miR-9-5p
- mmu-miR-223-3p
- mmu-miR-362-5p
- mmu-miR-181a-5p
- mmu-miR-17-5p
- mmu-miR-34b-5p
- mmu-miR-136-5p
- mmu-let-7b-5p
- mmu-miR-15a-5p
